Organism: Rattus norvegicus
Source: Gene Ontology annotations
Aspect: biological process
Evidence codes: IBA biological aspect of ancestor; IEA electronic annotation; IMP mutant phenotype; ISO sequence orthology; ISS sequence or structural similarity

Genes annotated directly (7):
- Trpm4 (transient receptor potential cation channel, subfamily M, member 4): involved in, IMP PMID:23081848
- Srgn (serglycin): involved in, ISS; ISO
- Ecm1 (extracellular matrix protein 1): involved in, ISS; IEA; ISO
- Ptk2b (protein tyrosine kinase 2 beta): involved in, ISS; ISO
- Enpp1 (ectonucleotide pyrophosphatase/phosphodiesterase 1): involved in, ISS; ISO
- Fgf23 (fibroblast growth factor 23): involved in, IEA; ISO
- Ahsg (alpha-2-HS-glycoprotein): involved in, IMP PMID:8702833; ISS; IBA; IEA; 1 more

Genes annotated directly: acts upstream of or within, ISO (6):
Gata1, Hif1a, Ltbp3, Mepe, Nfe2, Sox9

Genes annotated directly: involved in, ISO (4):
- Grem1 (gremlin 1, DAN family BMP antagonist)
- Ccr1 (C-C motif chemokine receptor 1)
- Bcor (BCL6 co-repressor)
- Ccl3 (C-C motif chemokine ligand 3)

Further genes annotated to more specific terms (3):
Pth, Rflna, Rflnb

GO term: negative regulation of bone mineralization
Any process that stops, prevents, or reduces the frequency, rate or extent of bone mineralization.
Identifier: GO:0030502
Synonyms: down regulation of bone mineralization; down-regulation of bone mineralization; downregulation of bone mineralization
Parent terms: is a negative regulation of ossification; is a regulation of bone mineralization; is a negative regulation of biomineral tissue development
Regulates: negatively regulates bone mineralization
Child terms with annotated genes: negative regulation of bone mineralization involved in bone maturation (4)
